# Pro isomerase

Organism: Caenorhabditis elegans
Source: WormEnrichr library Pfam Domains 2019
Set type: genes whose proteins contain a domain or belong to a family

Genes (12):
- cyn-8 (Peptidyl-prolyl cis-trans isomerase 8)
- cyn-9 (Peptidyl-prolyl cis-trans isomerase 9)
- cyn-6 (Peptidyl-prolyl cis-trans isomerase 6)
- cyn-11 (Peptidyl-prolyl cis-trans isomerase 11)
- cyn-4 (Peptidyl-prolyl cis-trans isomerase 4)
- cyn-7 (Peptidyl-prolyl cis-trans isomerase 7)
- cyn-2 (Peptidyl-prolyl cis-trans isomerase 2)
- cyn-3 (Peptidyl-prolyl cis-trans isomerase 3)
- cyn-1 (Peptidyl-prolyl cis-trans isomerase 1)
- cyn-5 (Peptidyl-prolyl cis-trans isomerase 5)
- sig-7 (Peptidyl-prolyl cis-trans isomerase sig-7)
- cyn-10 (Peptidyl-prolyl cis-trans isomerase 10)
